Compound: Amezalpat
Species: Homo sapiens
Database: Probes & Drugs

Targets (6):
- ESR2 (estrogen receptor 2): biochemical pActivity 4.71
- NR3C1 (nuclear receptor subfamily 3 group C member 1): biochemical pActivity 4.74
- PPARA (peroxisome proliferator activated receptor alpha): biochemical pActivity 7.28
- PPARD (peroxisome proliferator activated receptor delta): biochemical pActivity 4.88
- PPARG (peroxisome proliferator activated receptor gamma): biochemical pActivity 4.4
- THRB (thyroid hormone receptor beta): biochemical pActivity 4.51
